Set: cd11c
Species: Homo sapiens
Database: Harmonizome dataset GeneRIF Biological Term Annotations
Set type: biological term
Association: gene-biological term associations from literature-supported statements describing functions of genes
Measurement: association by literature curation

Genes (22):
CCR5, CD1A, CD80, CD83, CD86, CSF3, F2RL1, FLT3LG, HLA-DRB1, IL3RA, ITGAL, ITGAM, ITGAX, ITGB2, MIA3, MYD88, PTPN6, PURA, TLR9, TNF, TNFSF9, TSLP
